regulation of insulin secretion
Mus musculus, Gene Ontology annotations

Any process that modulates the frequency, rate or extent of the regulated release of insulin.

Identifier: GO:0050796
Parent terms: is a regulation of protein secretion; is a regulation of peptide hormone secretion
Regulates: regulates insulin secretion
Child terms with annotated genes: positive regulation of insulin secretion (114); negative regulation of insulin secretion (65); regulation of insulin secretion involved in cellular response to glucose stimulus (113)
Aspect: biological process
Evidence codes: IBA biological aspect of ancestor; IDA direct assay; IEA electronic annotation; IMP mutant phenotype; ISO sequence orthology; ISS sequence or structural similarity; NAS non-traceable author statement

Genes annotated directly (31):
- Alox5 (arachidonate 5-lipoxygenase): involved in, IMP PMID:18421434
- Bmal1 (basic helix-loop-helix ARNT like 1): involved in, IMP PMID:20562852
- Cartpt (CART prepropeptide): involved in, ISO; IEA
- Ccl5 (C-C motif chemokine ligand 5): involved in, ISS; IEA; ISO
- Cela2a (chymotrypsin-like elastase family, member 2A): involved in, ISS
- Clock (clock circadian regulator): involved in, IMP PMID:20562852
- Cpt1a (carnitine palmitoyltransferase 1a, liver): involved in, ISO; IEA
- Eipr1 (EARP complex and GARP complex interacting protein 1): involved in, ISS; ISO; IEA
- Ensa (endosulfine alpha): acts upstream of or within, ISO
- Gcg (glucagon): acts upstream of or within, IDA PMID:14736883 | involved in, IDA PMID:22037645; ISO
- Gck (glucokinase): acts upstream of or within, IMP (regulates insulin secretion) PMID:8530440; IMP PMID:8954920 | involved in, IBA; IEA; ISO
- Hadh (hydroxyacyl-Coenzyme A dehydrogenase): involved in, IMP PMID:20670938; IEA
- Hnf4a (hepatic nuclear factor 4, alpha): involved in, IMP PMID:15761495
- Il6 (interleukin 6): involved in, IDA PMID:22037645; ISO
- Lep (leptin): acts upstream of or within, IMP PMID:16513828
- Mtnr1b (melatonin receptor 1B): involved in, IBA; ISO
- Pde3b (phosphodiesterase 3B, cGMP-inhibited): acts upstream of or within, IDA PMID:14736883
- Per2 (period circadian clock 2): involved in, IMP PMID:22504074
- Ppard (peroxisome proliferator activator receptor delta): involved in, NAS PMID:14676330
- Ppp3cb (protein phosphatase 3, catalytic subunit, beta isoform): involved in, ISS; ISO
- Rfx3 (regulatory factor X, 3 (influences HLA class II expression)): involved in, IMP PMID:17229940; IMP PMID:20413507
- Rfx6 (regulatory factor X, 6): involved in, IMP PMID:20148032; IEA; ISO
- Slc16a1 (solute carrier family 16 (monocarboxylic acid transporters), member 1): involved in, IMP PMID:22522610
- Slc25a22 (solute carrier family 25 (mitochondrial carrier, glutamate), member 22): involved in, ISS; ISO; IEA
- Slc8b1 (solute carrier family 8 (sodium/lithium/calcium exchanger), member B1): involved in, ISS; IEA; ISO
- Srebf1 (sterol regulatory element binding transcription factor 1): acts upstream of or within, IMP (regulates insulin secretion) PMID:18178930
- Sstr5 (somatostatin receptor 5): acts upstream of or within, IMP PMID:15919085 | involved in, IBA
- Syt7 (synaptotagmin VII): involved in, IMP PMID:18308938; ISO; IEA
- Tcirg1 (T cell, immune regulator 1, ATPase, H+ transporting, lysosomal V0 protein A3): acts upstream of or within, IMP PMID:17046993
- Tfap2b (transcription factor AP-2 beta): involved in, ISS; IEA; ISO
- Uqcc2 (ubiquinol-cytochrome c reductase complex assembly factor 2): involved in, IMP PMID:22363741

Genes annotated directly: involved in, ISO (4):
- Pick1 (protein interacting with C kinase 1)
- Syt9 (synaptotagmin IX)
- Ifng (interferon gamma)
- Cnr1 (cannabinoid receptor 1)

Genes annotated directly: involved in, IEA; ISO (5):
- Il1b (interleukin 1 beta)
- G6pc2 (glucose-6-phosphatase, catalytic, 2)
- Kcnj11 (potassium inwardly rectifying channel, subfamily J, member 11)
- Nos2 (nitric oxide synthase 2, inducible)
- Tnf (tumor necrosis factor)

Genes annotated directly: involved in, IEA (4):
- Abcc8 (ATP-binding cassette, sub-family C member 8)
- Pfkm (phosphofructokinase, muscle)
- Gip (gastric inhibitory polypeptide)
- Pfkl (phosphofructokinase, liver, B-type)

Further genes annotated to more specific terms (182):
Oxct1, Gja1, Hdac1, Sirt4, Adcy8, Nr0b2, Tcf7l2, Cacna1e, Cask, Tardbp, Agt, Hnf1a, Mup5, Lepr, Isl1, Kcnq1, Drd2, Mtnr1a, Ucp2, Pla2g6, Ghsr, Map4k4, Camk2n1, Pck2, Ghrl,
Sidt2, Prkn, Sirt3, Adra2a, Nr1d1, Pfkfb2, Trpm5, Mup11, Mup3, Dynll1, Acsl4, Arrb1, Crh, Tgs1, Slc9b2, Gipr, Mir410, Gper1, Pim3, Serp1, Slc30a8, Jagn1, Ppp3ca, Mup1, Slc2a2,
Irs1, Mpc2, Ccn3, Cacna2d1, Pfkfb1, Abat, Bglap2, Mup4, Trh, Glrx, Sirt6, Gpr27, Kif5b, Pdx1, C2cd2l, Aldoa, Oga, Gnao1, Piwil4, Rph3al, Gpr39, Npff, Nmu, Myt1, Cacng4,
Psmd9, Myrip, Gprc6a, Trpa1, Cacna1d, Acvr1c, Mir130a, Fto, Fkbp1b, Lrp1, Srrm3, Chga, Prkce, Osbp, Lrp5, Sytl4, Pde8b, Ffar1, Kcnj6, Nos1, Hmgcr, Abca12, Cdk16, Baiap3, Efna5,
Ptger3, Mir200a, Aacs, Nrxn1, Epha5, Gpr68, Ucn3, Nkx6-1, Brsk2, Atg7, Cacna1c, Rac1, Ptpmt1, Adcy5, C1qtnf12, Midn, Fam3d, Sirt1, Gnaz, Foxo1, Mcu, Birc5, Casr, Nr1h4, Jak2,
Tunar, Cd38, Glud1, Rptor, Neurod1, Stxbp4, Capn10, Slc25a12, Hif1a, Glul, Pde1c, Kcnb1, Hmgn3, Camp, Foxa2, Ndufaf2, Rest, Doc2b, Nmur1, Pde4c, Crhr2, Mup2, Nadk, Irs2, Sox4,
Glp1r, Gpld1, Stxbp5l, Stx4a, Tiam1, Uts2, Abcg1, Vsnl1, Nnat, Trpm4, Gnas, Lrrc8a, Mlxipl, Rbp4, Tbc1d1, Sri, Sybu, Mrgpre, Inhbb, Zbed6, Tm7sf3, Nlgn2, Myh9, Blk, Trpm2,
Klf7, Ptpn11, Hcfc1, Bad, Eny2, Kcnk16, Ncoa6
